complement component 3 deficiency
Mus musculus, Alliance of Genome Resources disease annotations

A complement deficiency that is characterized by deficiency of complement component 3 that increases susceptibility to infection and autoimmune diseases and has material basis in autosomal recessive inheritance of mutation in the C3 gene on chromosome 19p13.3, has symptom recurrent bacterial infections.

Identifier: DOID:8354
Synonyms: C3D; C3 deficiency; C3 deficiency, autosomal recessive; complement component 3 deficiency, autosomal recessive
Parent terms: is a complement deficiency
Evidence codes: IEA electronic annotation; TAS traceable author statement

Associated genes (1):
- C3 (complement component 3): implicated via orthology, IEA based on C3 (Hsa) | implicated, TAS (C3<tm1Crr>) PMID:8524789; TAS (C3<tm1Pkna>) PMID:9467654; TAS (C3<tm1Hrc>) PMID:10408374
